4-(4-AMINOPHENYL)BUTANOIC ACID
Homo sapiens, DGIdb

Targets (11):
- HDAC1 (histone deacetylase 1): DTC
- HDAC10 (histone deacetylase 10): DTC
- HDAC11 (histone deacetylase 11): DTC
- HDAC2 (histone deacetylase 2): DTC
- HDAC3 (histone deacetylase 3): DTC
- HDAC4 (histone deacetylase 4): DTC
- HDAC5 (histone deacetylase 5): DTC
- HDAC6 (histone deacetylase 6): DTC
- HDAC7 (histone deacetylase 7): DTC
- HDAC8 (histone deacetylase 8): DTC
- HDAC9 (histone deacetylase 9): DTC
